Disease: Leber congenital amaurosis 10
Species: Homo sapiens
Database: Alliance of Genome Resources disease annotations
Description: A Leber congenital amaurosis that is characterized by severe infantile-onset cone-rod dystrophy with high hyperopia and severe ERG abnormalities and has material basis in mutation in the CEP290 gene on chromosome 12q21.32.
Identifier: DOID:0110291
Synonyms: LCA10
Parent terms: is a monogenic disease; is a Leber congenital amaurosis
Evidence codes: IAGP association of genotype and phenotype; IEA electronic annotation

Associated genes (1):
- CEP290 (centrosomal protein 290): implicated via orthology, IEA based on Cep290 (Mmu) | implicated, IAGP PMID:18079693; IAGP PMID:16909394; IAGP PMID:17345604; 1 more
